microRNA set: hindlimb morphogenesis (GO:0035137)
Species: Rattus norvegicus
Database: miEAA, GO Annotations indirect mature

microRNAs (1):
rno-miR-203a-3p
